KP1NL
Homo sapiens, Harmonizome dataset CCLE Cell Line Gene Mutation Profiles

cell line derived from pancreas (Cancer Cell Line Encyclopedia)

Set type: cell line
Association: gene-cell line associations by mutation of gene in cell line
Measurement: gene mutation by hybrid capture sequencing

Genes (75):
- ABCC4 (ATP binding cassette subfamily C member 4 (PEL blood group))
- ADAM17 (ADAM metallopeptidase domain 17)
- ADAM28 (ADAM metallopeptidase domain 28)
- AKAP12 (A-kinase anchoring protein 12)
- AKAP9 (A-kinase anchoring protein 9)
- ARFGEF1 (ARF guanine nucleotide exchange factor 1)
- ARHGEF7 (Rho guanine nucleotide exchange factor 7)
- BCR (BCR activator of RhoGEF and GTPase)
- BMP4 (bone morphogenetic protein 4)
- BRD2 (bromodomain containing 2)
- BRDT (bromodomain testis associated)
- BTG1 (BTG anti-proliferation factor 1)
- CARS1 (cysteinyl-tRNA synthetase 1)
- CASTOR3P (CASTOR family member 3, pseudogene)
- CDK11B (cyclin dependent kinase 11B)
- CEP43 (centrosomal protein 43)
- CLTCL1 (clathrin heavy chain like 1)
- CTNNA2 (catenin alpha 2)
- DACH1 (dachshund family transcription factor 1)
- DRD2 (dopamine receptor D2)
- EDN1 (endothelin 1)
- EEF1D (eukaryotic translation elongation factor 1 delta)
- EIF4E (eukaryotic translation initiation factor 4E)
- EPHA6 (EPH receptor A6)
- ETV1 (ETS variant transcription factor 1)
- FES (FES proto-oncogene, tyrosine kinase)
- FLI1 (Fli-1 proto-oncogene, ETS transcription factor)
- FN1 (fibronectin 1)
- GRIA3 (glutamate ionotropic receptor AMPA type subunit 3)
- GUCY2C (guanylate cyclase 2C)
- HIF1A (hypoxia inducible factor 1 subunit alpha)
- ILK (integrin linked kinase)
- ITPR2 (inositol 1,4,5-trisphosphate receptor type 2)
- KIAA1549 (KIAA1549)
- KLK7 (kallikrein related peptidase 7)
- KRAS (KRas proto-oncogene, GTPase)
- LRP1B (LDL receptor related protein 1B)
- MAF (MAF bZIP transcription factor)
- MAML3 (mastermind like transcriptional coactivator 3)
- MAP3K1 (mitogen-activated protein kinase kinase kinase 1)
- MAP3K14 (mitogen-activated protein kinase kinase kinase 14)
- MAP3K19 (mitogen-activated protein kinase kinase kinase 19)
- MAPKBP1 (mitogen-activated protein kinase binding protein 1)
- MIEN1 (migration and invasion enhancer 1)
- MN1 (MN1 proto-oncogene, transcriptional regulator)
- MSH3 (mutS homolog 3)
- MTCL1 (microtubule crosslinking factor 1)
- NCAM1 (neural cell adhesion molecule 1)
- NCOA1 (nuclear receptor coactivator 1)
- NCOA3 (nuclear receptor coactivator 3)
- NEK3 (NIMA related kinase 3)
- NFIA (nuclear factor I A)
- NIM1K (NIM1 serine/threonine protein kinase)
- NR1H2 (nuclear receptor subfamily 1 group H member 2)
- NUAK2 (NUAK family kinase 2)
- PAX3 (paired box 3)
- PAX5 (paired box 5)
- PCDH15 (protocadherin related 15)
- PGR (progesterone receptor)
- PLD1 (phospholipase D1)
- PMS1 (PMS1 homolog 1, mismatch repair system component)
- PRKDC (protein kinase, DNA-activated, catalytic subunit)
- RECQL4 (RecQ like helicase 4)
- RGL3 (ral guanine nucleotide dissociation stimulator like 3)
- RIMS2 (regulating synaptic membrane exocytosis 2)
- ROR1 (ROR family WNT receptor 1)
- RPS6KA5 (ribosomal protein S6 kinase A5)
- RPTOR (regulatory associated protein of MTOR complex 1)
- SEPTIN9 (septin 9)
- STAR (steroidogenic acute regulatory protein)
- STK31 (serine/threonine kinase 31)
- TMEM123 (transmembrane protein 123)
- TRIM33 (tripartite motif containing 33)
- TTN (titin)
- VEGFC (vascular endothelial growth factor C)
